Drugs and their targets in the Therapeutic Target Database (DSigDB)
Organism: Homo sapiens

COCHINCHINENENE B: inhibitor of F2
Hirudin 53-64: inhibitor of F2
Licostinel: antagonist of CCR3; drug s of CCR3; inhibitor of F2
Dup-714: inhibitor of F2
DNC000864: inhibitor of F2
Ximelagatran: inhibitor of F2; drug s of F2
2-NAPHTHALENESULFONIC ACID: inhibitor of F2
AC-(D)PHE-PRO-BOROHOMOORNITHINE-OH: inhibitor of F2
CHEMBL270437: inhibitor of F2
4-[3-(4-CHLOROPHENYL)-1H-PYRAZOL-5-YL]PIPERIDINE: inhibitor of F2
CHEMBL439881: inhibitor of F2
LYSOPHOSPHOTIDYLSERINE: inhibitor of F2
CHEMBL19080: inhibitor of F2
8-(hydroxymethylamino)octan-1-ol: inhibitor of F2
Lepirudin: inhibitor of F2; drug s of F2
CHEMBL265596: inhibitor of F2
CHEMBL269118: inhibitor of F2
CHEMBL414341: inhibitor of F2
CHEMBL321130: inhibitor of F2
CHEMBL441004: inhibitor of F2
AZD 0837: inhibitor of F2; drug s of F2
Inogatran: inhibitor of F2
PD 166285: inhibitor of F2
efegatran: inhibitor of F2
L-370518: inhibitor of F2
Chlorodysinosin A: inhibitor of F2
CHEMBL116597: inhibitor of F2
Cyclotheonamide E: inhibitor of F2
4-TERT-BUTYLBENZENESULFONIC ACID: inhibitor of F2
AC1NBQIC: inhibitor of F2
D-Leucyl-N-(3-Chlorobenzyl)-L-Prolinamide: inhibitor of F2
Oscillarin: inhibitor of F2
CHEMBL125181: inhibitor of F2
Dabigatran etexilate: inhibitor of F2; drug s of F2
DNC001301: inhibitor of F2
D-Phe-pro-arg CH2Cl: inhibitor of F2
UNII-4YBM839JAC: inhibitor of F2; drug s of F2
COCHINCHINENIN B: inhibitor of F2
D-Leucyl-N-(4-Carbamimidoylbenzyl)-L-Prolinamide: inhibitor of F2
AC-(D)PHE-PRO-BOROLYS-OH: inhibitor of F2
